Organism: Homo sapiens
Source: Harmonizome dataset Pathway Commons Protein-Protein Interactions
Set type: interacting protein
Association: protein-protein associations from low-throughput or high-throughput protein-protein interaction data
Measurement: association by data aggregation

Genes (4):
KCNC1, PRKACG, PRKACB, PRKACA

Gene set: KCNC2
potassium channel, voltage gated Shaw related subfamily C, member 2. The Shaker gene family of Drosophila encodes components of voltage-gated potassium channels and is comprised of four subfamilies. Based on sequence similarity, this gene is similar to one of these subfamilies, namely the Shaw subfamily. The protein encoded by this gene belongs to the delayed rectifier class of channel proteins and is an integral membrane protein that mediates the voltage-dependent potassium ion permeability of excitable membranes. Several transcript variants encoding different isoforms have been found for this gene. [provided by RefSeq, May 2012] (NCBI Entrez Gene Database, 3747)
Link: http://www.ncbi.nlm.nih.gov/gene/3747
